Organism: Mus musculus
Source: miEAA, NPInter mature

microRNAs (3):
- mmu-miR-665-3p
- mmu-miR-1197-3p
- mmu-miR-551b-3p

microRNA set: NONMMUG014861
